# abat

Organism: Homo sapiens
Source: Harmonizome dataset GeneRIF Biological Term Annotations
Set type: biological term
Association: gene-biological term associations from literature-supported statements describing functions of genes
Measurement: association by literature curation

4-aminobutyrate aminotransferase. 4-aminobutyrate aminotransferase (ABAT) is responsible for catabolism of gamma-aminobutyric acid (GABA), an important, mostly inhibitory neurotransmitter in the central nervous system, into succinic semialdehyde. The active enzyme is a homodimer of 50-kD subunits complexed to pyridoxal-5-phosphate. The protein sequence is over 95% similar to the pig protein. GABA is estimated to be present in nearly one-third of human synapses. ABAT in liver and brain is controlled by 2 codominant alleles with a frequency in a Caucasian population of 0.56 and 0.44. The ABAT deficiency phenotype includes psychomotor retardation, hypotonia, hyperreflexia, lethargy, refractory seizures, and EEG abnormalities. Multiple alternatively spliced transcript variants encoding the same protein isoform have been found for this gene. [provided by RefSeq, Jul 2008] (NCBI Entrez Gene Database, 18)

Genes (2):
- GRIN2A (glutamate ionotropic receptor NMDA type subunit 2A)
- ABAT (4-aminobutyrate aminotransferase)
